# ASIC2

Organism: Homo sapiens
Source: Harmonizome dataset Pathway Commons Protein-Protein Interactions
Set type: interacting protein
Association: protein-protein associations from low-throughput or high-throughput protein-protein interaction data
Measurement: association by data aggregation

acid sensing (proton gated) ion channel 2. This gene encodes a member of the degenerin/epithelial sodium channel (DEG/ENaC) superfamily. The members of this family are amiloride-sensitive sodium channels that contain intracellular N and C termini, 2 hydrophobic transmembrane regions, and a large extracellular loop, which has many cysteine residues with conserved spacing. The member encoded by this gene may play a role in neurotransmission. In addition, a heteromeric association between this member and acid-sensing (proton-gated) ion channel 3 has been observed to co-assemble into proton-gated channels sensitive to gadolinium. Alternative splicing has been observed at this locus and two variants, encoding distinct isoforms, have been identified. [provided by RefSeq, Feb 2012] (NCBI Entrez Gene Database, 40)

Genes (5):
ASIC1, ASIC3, PICK1, STOM, STOML1

Link: http://www.ncbi.nlm.nih.gov/gene/40
